# COLO783

Organism: Homo sapiens
Source: Harmonizome dataset Achilles Cell Line Gene Essentiality Profiles
Set type: cell line
Association: gene-cell line associations by sensitivity of cell line to gene knockdown
Measurement: relative cell proliferation

Increased fitness (297):
OR2T1, GCKR, MYL4, SNAPC3, SYTL2, EXOC2, NUCLEOLIN, SULT4A1, RNF149, CSE1L, PEG3, GOPC, TPSG1, ITGA2B, KRTAP10-5, SNU13, KDM1A, PLOD3, INTS3, SNRNP200, EME1, AKR1D1, PRPF18, ICAM5, ANKFY1,
RNF113A, ITGA7, ASF1B, POMC, DGCR2, TAF13, SF3A2, LSM7, ACAA1, ILK, CLIP1, RPE, CHRNG, FOXS1, NOXA1, MYBBP1A, OVCA2, SSH3, FGD5, PNPT1, H1-8, CYC1, CBR1, LAPTM4A, MBD1,
ST8SIA6, HECW2, TIMM8A, RPS25, SUPV3L1, PDE11A, DKC1, CRELD1, EIF3J, ATP5MF-PTCD1, DSCAM, TRIM68, LRP12, MMP13, NUP160, WFIKKN2, ADRM1, ACAT2, NACA4P, POLG2, ATP6V0E1, SRCAP, AQP3, LSM3, PRKCSH,
ADAMTS18, CHI3L2, ABHD11, CD4, PRDX3, RHD, SLC3A2, SRSF7, MC4R, SLC25A27, PEX11B, NMBR, SCARA3, CDH20, TMEM234, PTBP1, RFC4, ZNF45, HNRNPL, SMG6, ISX, EIF5AL1, ADAMTS10, B3GAT2, KIR2DL1,
MMP26, EPRS1, NAMPT, ZNF557, PEDS1, SLC22A9, SP5, CEACAM3, ERBB2, USP17L3, RPS6KA3, USP17L1, NID1, DMBX1, DLK2, MBD6, DHRS4L2, AOC2, PTGER2, ARHGDIG, EIF3G, WBP11, OTUB2, SFTPB, USP1,
PDGFRA, AIFM1, EMP2, ATP1B1, NSD2, ERF, COX8A, PCBP1, RBMXL1, TRIM62, ZNF711, CD320, TNPO1, USP39, SLC12A5, SLC2A9, KATNB1, SORCS3, UNKL, NPTN, POM121C, SQOR, CD96, PCSK1, MAGI1,
TSC22D4, FAU, EBNA1BP2, GBX1, POM121, USP54, DDX5, LOC647208, PRSS33, CD300C, NRBP1, SLC5A11, DDX18, OR2T12, MYBL2, POLR2E, PXK, MFAP1, RUVBL1, ANPEP, NACA, CD207, ZNF696, GABRA3, EIF5A,
TLX1, SORBS1, CLASP2, SERPING1, TRAF4, PEX5, NECTIN3, UGT2B4, EBAG9, RAPGEFL1, LSM6, PPFIBP1, CYP2W1, PAPOLA, OR10R2, FGF8, HIBCH, URI1, PCDHB9, WWP2, DHRS4L1, MRPS28, SF3A1, EIF5B, ALDH3B2,
CD7, ZNF490, ZFP36L1, THOC6, POLE, CHRNA1, BNC2, NELL1, DLG4, U2AF1, UBE2F-SCLY, BTG2, CP, ARHGDIB, PLD6, ANK2, SHC1, GLIS1, ARF1, PLRG1, GUCY2C, MGAT1, TBL3, ADAMTS13, DUXA,
MCM4, PRPF19, ARL13B, ZNF780B, H2AC8, PREPL, PSMD5, B4GALT7, CD163, PRKAA1, ANOS1, PTDSS2, DLG5, PFN4, HNRNPC, ADPRH, ABCD2, MAP2K3, H2BC11, IFT27, QDPR, CHAF1A, PZP, PPT2-EGFL8, RAC3,
H2AX, SUPT16H, RCSD1, POP5, RSPRY1, SLC27A5, TOMM40, PGM1, CXCR6, POFUT4, ATP1A1, ZNF8, POLR1B, THRB, MCM3, IL12A, MTMR14, HSPD1, WDR54, GDF15, TFG, CST3, UQCRQ, SSRP1, OR6B3,
DAP, RXRB, CISH, B4GALT2, WDR33, CHID1, SCD, NGB, HOXB6, RAB11A, DMBT1, NINJ1, SLC25A12, COPS8, NCR1, ATP6V0A1, ATOH7, FUT6, GTF3A, COXFA4L2, TAS2R14, BST2

Decreased fitness (271):
CD209, OR2J2, TRIM25, PTPRCAP, ADSS1, PRPSAP2, RAB40B, BRPF3, PLOD1, CHRM4, SOX10, GTF2A1, OR1E1, PAWR, SLC2A5, CDH3, TRIM26, SCRT1, MON1B, SNAPC2, WFDC12, KDR, TLE5, GALNT13, CDKL1,
ZFX, GPR65, RABL3, CDH6, ZNF788P, ZNF781, MST1R, RNF39, RNF25, ALX3, BAAT, GTF2A1L, SOAT2, CPB1, PARP1, SLC25A40, S100A13, NR4A3, ALG10B, RGS16, DYNLT3, MUSK, SNAPC1, STON1-GTF2A1L, PLAU,
MS4A6E, RPH3A, DBNL, DHRS13, PAPPA, WNK3, ATP8A2, AFG3L1P, BRAF, ADPRHL1, EPHA8, TBX21, FGFR3, ABCC3, USP18, CALCR, PRSS12, ZNF333, DEPP1, FZD9, H1-2, RASA1, ZBTB17, GRK1, PREB,
DEFA3, EML2, TENT4A, ACOT4, LZIC, PKHD1, HCAR2, STK17B, AMPD3, PTPRU, ZBTB45, ZFP91-CNTF, H2AC6, KLF6, PLOD2, NRIP1, ZNF382, HESX1, RCN1, UBQLNL, TMEM14A, GALK2, ALDH1A1, MDFI, ECH1,
SCARF1, STX6, OTUD7A, NPR2, FCGR2A, NME4, OVOL1, RAX, ETV6, MEF2A, IP6K3, MAP3K12, SRI, GUCA2A, IVNS1ABP, MAPK1, ANKRD49, SCN1A, ZNF423, C1RL, BTF3P11, COQ8A, PDS5B, HLA-C, CIITA,
ENPP5, WNT1, ARSJ, RNF144A, CD274, NDST1, HS3ST3B1, AKT3, ZNF200, MLLT1, PITPNM1, H3C8, IFNA13, RFX1, THBS3, DPYD, PFKFB3, NAPEPLD, LYVE1, C4BPB, NAV3, TP53RK, KIR2DS4, SFN, IMPG2,
THOP1, ABHD16A, CSF3, MFSD11, NFX1, CALM2, EOMES, GTF3C4, TFB2M, TLE1, EVX1, GPR78, HK2, ESM1, SCN1B, RPP25, ZBTB40, CCND2, ADGRE5, PRCP, FBXL2, ACACB, ZNF433, PRB4, FRK,
BGLAP, PRAG1, KRT4, CLTA, SLC26A6, LEPROT, HAND2, MYOC, RAB6B, GFOD2, MXD4, SPTLC2, CD79A, ELOB, HK3, SIAH3, TAF3, CKS2, REG1B, PDE6D, ZNF468, PTPN6, RHOJ, COL13A1, ARNT,
CPNE3, FDX1, KDM3A, TSPAN17, CSNK1E, BAG1, VIM, FBXW11, ZNF407, MYBPH, RNF217, ABCC8, ADAMTS3, FOXK2, AHR, MED4, SEMA6D, DR1, HSPA1A, MEX3C, TAF2, MOB3A, TUBB2A, HSPA1B, KIT,
CNGA2, PCK1, AGBL3, TXNDC5, ZNF568, BMAL1, DGKG, HOMER2, MBNL1, MAPK9, H3-4, PLCZ1, IRAK4, IL17RE, PROKR2, CTSD, TIGD6, SLK, RIN2, BCL2L2, HMGXB4, IL17A, TCEA3, MED26, CNTF,
TESMIN, ZNF835, PRF1, PDPK1, GTF2IRD1, PTPA, CNTRL, HIPK4, PDILT, PREX1, TGFBR3, MYL7, DNAJC7, SEC24D, ST3GAL1, SRY, RGS19, BOK, VEZF1, PDE1A, ATRX
